Organism: Homo sapiens
Source: Harmonizome dataset ENCODE Transcription Factor Binding Site Profiles
Set type: transcription factor binding site profile
Association: gene-transcription factor binding site profile associations by binding of transcription factor near transcription start site of gene in cell line
Measurement: transcription factor DNA-binding by ChIP-seq

Genes (2164):
FAF2, ADCYAP1, MIR1915HG, ACTN1, CCDC71L, CABLES2, DUSP11, APBA1, EPHA7, ARK2N, EHD4, BRMS1, CLCN2, ATF7IP, AJM1, BCAR3, ACAP3, AP1S3, ANAPC5, CALB2, WHRN, CCDC97, ARHGAP29, NCBP3, C19orf48P,
DEXI, AKAP5, EGR2, ANKRD18B, DDX10, EXT2, EIF3G, CDK8, CX3CL1, CABCOCO1, ANKRD45, AMZ2, CARINH, ANKLE2, EMSY, CITED4, ADAMTS19, CATSPERT, ACER3, EMX2, CALR, DEK, ALG2, ART4, ADGRG2,
CDH2, CTXN1, C11orf16, AGAP1, VPS50, ACOT12, CD38, ASNS, ADAMTS5, ACSL3, COMMD6, ALG1L1P, DTX4, BANF1, CCDC184, CAB39, ESS2, DLX1, EPC1, ARHGAP5, B2M, DGKH, CFLAR, CCDC66, CLUHP3,
ARL15, FABP5, CBY1, CPSF1, DLEU1, BMF, CCNI, BTG4, CHN2, COL18A1, EML5, ATP5F1D, BEND6, AASDHPPT, BTBD7, CDCA4, FAM241A, DNER, CFP, ELMO3, ABCB10, DYRK2, CCDC102A, AGAP3, CKLF,
C3orf52, CASKIN1, CCL27, CAPN5, CCT7, COL2A1, ALG8, ABHD5, EXOC5, DUSP28, CEP350, CD59, ELP5, CYP26C1, DMAC2L, ETFB, ETFDH, CDIN1, CNIH1, C16orf86, FAM151B, BRD7, ESRP2, B3GNT5, CRNDE,
FHIP2A, COL5A1, ANAPC7, DNMT3A, C19orf12, ACVR1, EGR3, DCAF6, CXCL12, CD274, CCNF, EPM2AIP1, CD58, ERLIN1, PRMT2IP, CIAO1, APOO, ASB8, EIF3D, CMTM8, LINC02872, ADGRL2, ADCY5, CAMK1D, ELL3,
ALKBH8, ANKRD52, CDON, ARHGEF40, F5, COLEC11, CDK2AP2, CEP15, GPAT4, CNOT4, ANXA6, ADAM8, EML6, ANKRD18A, DNAH10, FAM131C, CCNI2, CSK, ACTR3, DESI1, CDC42BPA, CDH23, APOC1, DPAGT1, C21orf91,
BASP1, EAPP, BZW1, CAD, DBIL5P, CCR10, DHTKD1, CDH11, ARSK, CATIP, CFL1, EPHB6, PIERCE1, C1orf220, C10orf88, ABHD17C, ANKRD10, DPH7, DIP2B, POPDC1-AS1, CCDC24, DNPH1, ANKRD39, AAGAB, ASIC1,
CCZ1, DLX2, EIF4EBP1, CMKLR1, B3GNT2, CENATAC, BRAP, CEP83, DYSF, BRWD3, ERAP1, CRY2, DHX9, DUSP5, ARF4, CHRNA5, ATP6V0A1, APMAP, CENPB, DOK2, CYTH4, ADAM23, COPS7B, BBS12, BPTF,
CSRP2, COX8A, BECN1, BCLAF1, CTRL, DUSP13B, BMPR1A, APOC3, GSDME, CHN1, C2CD3, CALCB, CDC20B, DYM, EPCIP-AS1, MTRES1, RETREG3, TIMCC, APLN, ATAD2, HROB, CEACAM3, CACNA2D1, DNAJC25, COPS4,
CDKL4, ARL2BP, CPED1, ATG16L1, EPS8, MYG1, AIPL1, NIBAN2, COQ6, DDR2, DDHD1, ABCC10, ATP7A, APOA1, ANKRD9, CFAP52, EYA3, FHIP1A, ABCA15P, DOP1A, ESYT1, CCDC6, DZIP1L, CNNM4, CATSPERG,
C1QB, DENND1C, EIF2S1, SPMIP4, ALS2CL, AMACR, CHKB-CPT1B, EIF2B4, CEBPA, ADPRS, CHRNE, CTNNA1, EXOG, E4F1, DECR2, ARSJ, BAG1, CIMIP5, ANGEL1, CRB2, CD22, CPNE3, EXOSC4, EPHX3, ASNSD1,
ATP8B3, CCDC148, DHX35, APOM, CYP4V2, CSTF3, CAST, ATP6V1G1, CREB3L2, CCZ1B, ACVR2A, ALG10, APBA2, DKK2, FAM111B, DMXL2, DNAAF9, ADAP1, DUSP1, ADPRM, DOCK8-AS1, CELF1, RAB5IF, CTCF, ABHD14B,
AAA1, EFCAB10, CRLS1, LINC02908, CACNB3, CITED2, ATAD2B, CMTM3, ABCD2, CLDN11, ADRA1D, CENPM, CETN3, CFAP97, DKC1, CDK14, F10, ALK, CMTM2, DOCK7, CTNNA3, ARHGAP4, COL23A1, CASP10, DEGS1,
BCAM, EEF1A2, DMTN, EIF1AD, C1RL, ADRB3, COL8A2, B3GAT2, DUSP4, C4orf46, CGB1, AHSA1, CXXC1, MIA2, DISP2, CNKSR3, CASK, CARNMT1, C12orf71, BCAT2, CT45A6, AJUBA, ALDH6A1, CHGB, CAPN7,
AFF1, ATG12, COMMD2, BAMBI, BCL2L1, DCAF12, BTG1, C1GALT1, EPB41L4A, AURKAIP1, ESCO1, C6orf132, EP400, AGPAT5, CNDP2, CHUK, ALDH1L2, C4orf36, COIL, ARFIP1, CPT1C, ARHGEF1, ADCY1, C10orf90, DESI2,
AMIGO3, EIF3J, CAPRIN2, EPHX1, ATG2A, DIO3, ADSS1, CDK17, FAM167B, CDC42BPG, AK9, RRM2, BLID, MEIOC, C2CD5, CCDC80, C1orf54, TMEM267, ARRB2, CCDC117, CFAP95, ALKBH5, ARID5B, DCAF17, C2CD4A,
ALOXE3, AGRN, ELF5, CDC42SE2, CNOT3, AP3B1, ABLIM3, CHD9, EXT1, C8orf34, ARF5, ATG7, SMIM29, CCDC90B, ALDH1A2, ARL6IP1, C5orf15, DEAF1, CDKN2B, ACOT13, CHMP5, CMTM7, COL21A1, CHD1L, COX7B,
CDH4, CUTC, CEP57L1, BEST4, ARHGAP5-AS1, ATOH7, BCL2L12, BRIX1, COX14, DDB1, CD72, GON7, B4GALNT1, ABCA1, ARRDC3, B9D1, CCBE1, C2CD2, DHX8, CEP162, DNAJC1, AZI2, CEMIP, FADS3, CACYBP,
CPEB1, LINC02870, COX7A2L, EPRS1, C1orf50, CDC25B, DLX3, ELFN2, CARS2, ACER2, AADAT, ABHD1, CLCF1, APLP2, ENO1, DDX52, MIX23, ARL4A, ATP2B4, SPACDR, ENTPD4, EVC2, DTL, BNIP3L, AGFG1,
VMA22, C12orf42, ANO3, DCBLD1, ARPC5L, ARHGAP22, BTD, FAM111A, ACADVL, ATOX1, BTBD19, AGO1, COPZ2, ESAM, FAM124A, DFFB, ATXN7L1, CYS1, CHD5, CT45A1, ACTR1B, ADRA2A, ATP6V0E2, FAAP100, ANGPT2,
CADPS, RIGI, ADCK5, ARHGEF12, CSRNP1, AAK1, AMN1, TMEM132E-DT, DRC2, ABCC4, POU2AF3, CPEB2, CMAHP, CCNO, APLF, DDX55, EPHA1, BIVM, CACNG7, CYB561D2, CNTNAP1, EXOSC8, ATCAY, ECSCR, CDCA8,
CCDC83, DPH3, API5, SAXO5, C8orf76, ACIN1, DNAJA4, COX20, CD200, EFEMP2, ARL2-SNX15, CREBZF, CDC7, AGT, CCDC150, CAMTA1, CSMD3, ENOSF1, EIF2A, LINC02875, ENTPD6, STUM, BHLHE41, DPP8, CYB561,
APP, CAPG, EEF1D, CDC42EP2, BRF2, CADM1, CAPN1, CDS2, ALPL, CDK9, ACBD4, CRELD1, BBS9, OTULINL, COG3, CCNDBP1, DOCK8, COG4, CNTN5, DPP9, CIART, ADORA1, APOL4, ASRGL1, ADAMTS2,
ADCY2, ADIRF, FAM149A, CXorf66, DAGLB, ADAM30, ENY2, CATSPER4, BMP1, CEP152, ABHD15, CAMK2D, C7orf25, CDH24, ADAMTS7, ACP6, MIR646HG, EMC9, BTRC, LINC02902, CDRT15P3, BCO2, ATP1B3, ATG13, ADCY4,
DDX31, ARL6IP4, ANAPC10, C1orf56, B4GALT4, AFAP1L2, ELOF1, ARAF, ANGPTL5, CRIP3, CSPP1, LIAT1, CCNL1, C1orf198, FAM13B, CLIC3, BRAF, CSRNP2, ELMOD2, CEP95, DNAJC6, CPNE8, FAM241B, CISH, ABTB3,
CFAP210, CYP20A1, DAPK3, C6orf89, CNOT7, ALKBH2, CEACAM6, COLGALT1, BCR, HYCC1, EPC2, CLSTN2, VCF1, AGO2, B4GALT1, CTHRC1, CDHR2, HAPSTR1, EOLA2, TLE5, CILP, ASF1B, C4orf33, GRK2, C2orf69,
EMC6, BICD1, CPLANE1, CNOT8, CCNYL1, DUSP14, CELSR3, ENKD1, AATF, DDX47, ABCA17P, ENDOV, BRI3BP, ATG16L2, CALCRL, EPB41L2, DOCK6, ANKFY1, YJU2, DUSP16, DDIT3, DAB2IP, AIRIM, CNTFR, DHX29,
C1RL-AS1, ANGPTL4, ATXN3, CCN2, ATXN7L3, AGBL3, AGPAT2, DAD1, ACOT4, CSHL1, ANP32B, CHEK2, CDC34, LINC02210, DDX3X, C1S, CASP9, DNLZ, CEP70, ABCB7, EIF2S3, CRYBG1, BACE2, PABIR1, C11orf24,
CPNE2, ARHGAP11A, DDB2, BTBD6, BRMS1L, AFG3L2, CYP7B1, ESM1, ADAMTS17, CHCHD4, CFAP418, ACCS, BCL11A, COX11, AKR7A2P1, CIMIP6, F2R, CTR9, FIMP1, ADGRA3, CAMKK2, CRAT, AMZ1, DECR1, CDC42EP4,
BHMT, ARPC5, CYC1, CCDC40, ACTL8, NICOL1, CELF5, AIP, AP5S1, CDK5RAP1, EGFEM1P, ANKMY1, EYA1, BOLA3, CAP1, CYP51A1, ADAMTS12, CFAP299, DIPK2A, CFAP184, ATE1, BCAP29, ENC1, CD55, CYBRD1,
CTSA, RTL8A, ABHD14A-ACY1, C11orf86, C5orf22, C12orf75, DRD1, ATAD1, CCDC88A, BTN2A3P, CSF1, CIDEB, DYRK3, DMAP1, EIF1, ARL5C, BAG2, DNAAF3, CMTR2, COMT, ARPC3, CTSL, AAAS, ANKAR, DCTPP1,
CTTNBP2NL, DTWD2, DLG4, DAZAP2, CXCL1, ALG9, CENPL, CTNNBL1, AMFR, ASB6, DBP, ALCAM, DSEL, ATOH8, EHD1, ZNF22-AS1, CRYBA2, ERI2, ANKRD19P, ERBB3, ABCA3, ADAMTSL5, CCDC18, ANTXR1, CBX2,
ARHGAP10, DHX34, BRWD1, ADAMTS8, CIMIP2C, FAM120AOS, CDK3, EPGN, COL26A1, CACNA1H, AP1AR, CCNT1, CCDC39, EPPIN-WFDC6, ASXL2, BMP2, AMER1, ELFN1, ARHGEF3, CDC73, ACTL6A, AAMDC, INAVA, ARHGAP27, CLN3,
DDOST, CD14, TRIR, DNTTIP1, EVI5L, ATL3, ATP2A3, AP4B1, ARF6, CABP1, ARMCX6, CDH13, PHETA2, CXCL2, LINC02913, ASAP3, DLK2, CGRRF1, BKGD, CFAP206, CPSF7, BAP1, C9orf40, BBIP1, CSNK1D,
CPEB3, ANKRD36B, KCNJ5-AS1, DAGLA, ARMC5, ASB9P1, ABCA2, DHRS4, B3GNT9, DPY19L1, APOE, CYSTM1, PGCKA1, DENND3, EPS8L2, BOD1L1, ERCC6, COPS8, ELOVL2, ELOVL1, ERLIN2, CLCN3, C1orf35, DNAJC11, CIRBP,
ENDOG, ATG101, C8orf82, CCDC73, DBNDD1, ACP2, CHRNB4, CDC42SE1, CASP3, EXD1, ARMC2, BRCA1, BBS10, ARL8B, DLL3, ARID2, ABCE1, ECHDC2, AIMP2, CENPO, BTBD18, RADX, CCDC85A, EDIL3, EXD3,
CDV3, CTPS1, BIN1, BCAT1, ADAMTS3, AKAP12, CECR3, AFMID, DUSP18, ANKRD13B, B3GALT4, CRH, CFLAR-AS1, EP300, EPPIN, CCDC178, CHST13, AP3M1, EME2, CEP57, ERMP1, DENND5B, ELK4, FAAP20, CAPZA2,
CNOT10, TRAPPC14, DOC2GP, C8orf48, C1QTNF1, CLTCL1, CUL5, CCR1, ASTL, CEP250, DCXR, ADAM17, ANKRD63, COG1, CCDC110, ATP6V0B, EZR, COX6C, DIRC3, FAF1, BICDL2, COL24A1, EDAR, BRPF3, CORO1C,
EPHA6, CLGN, EPHX4, CDC37L1, ANKRD50, ARMCX5, DMC1, E2F1, ADD2, COPG1, ARPC1A, DTD1, ANKRD13D, EPX, INTS15, ALG13, BNIP1, CREBBP, CRCP, CRYM, ASTN2, CWC27, CXorf58, EEF2K, APOBEC3C,
EIF4E2, COBLL1, DENND6B, ADAMTS10, ANKRD53, ETS2, ARSI, DHPS, C3orf36, CASP6, ATP6V1A, ADCK1, BTF3, ADAMTSL2, ENDOD1, ALDOA, BRWD1-AS1, FAM161B, E2F3, DNMBP, BLVRB, BTN2A1, DAAM2, EFNA4, CHRDL2,
CSTB, ANXA5, CCDC8, DNAAF2, COL13A1, ENO1-AS1, BPI, DCLRE1C, ARID4B, ACOX1, CHD4, AARS2, CC2D2B, ANXA4, COL1A1, DMRTA1, CACNA1S, BLOC1S4, YWHAH-AS1, ADORA2B, COG2, SLIRP-OT1, ATP13A1, CHPT1, ODAPH,
CD80, C9orf50, BICDL3P, ANO9, CAPSL, DEPP1, COG8, CCDC88C, CHCHD5, ELOVL7, ASS1, ABHD8, COL12A1, DNMT3B, DDX23, EXO1, CDR2L, CFAP68, FAM162B, B3GNT7, DPEP3, BANK1, ATP6AP1, BCRP2, ADAMTS1,
AMPD3, DDX18, EID2B, DDX27, ESX1, ETV7, CFAP126, CNN3, CNNM2, CTIF, CIRBP-AS1, C3orf49, ACAD10, CHRNA7, CLIP1, ANKRD42, CLOCK, ANKRD34A, CLEC12B, BOD1, CTDSPL, BOLL, ANKS6, DPH2, DDAH2,
EPHB4, CHAF1A, TMEM266, S1PR3, DALRD3, CERS1, ATP5MC2, DLEC1, CENPF, CCDC144A, EIF3F, BPGM, CHAMP1, CACNA1A, CCDC7, DCUN1D4, ARFRP1, DNAJB2, DNM2, C3orf18, ATF4, ATP1B1, CDC42BPB, DAB2, ACRV1,
COPA, DLL4, MIDEAS, CLDN2, ANKRD20A2P, CLASP2, CHRM5, ADAM32, CEP85, CDC37, COL14A1, CLYBL, DCLRE1B, CMPK1, AGAP11, ABCB6, UTP25, MUCL3, DPF2, AMIGO2, CCNA2, CDKN1C, ANKRD13C, EIF3I, ANKRD30BL,
CCDC47, ATP6V0E1, CBLN2, DDX21, FYB2, AKAP1, CPNE5, CSNK1A1, BBOX1, CLTB, DDN, EGLN2, ANTXR2, CEP135, CDADC1, ALMS1, FAM194C, DAAM1, ASPHD1, ATP6V0CP3, BPIFA2, ANKH, RMC1, CCNE2, COA5,
CA13, NOCT, CC2D1B, ARL6, CD2AP, CNNM1, CRIPT, ERMARD, AKT1, COX15, CXCR4, C11orf71, AXIN2, COMMD8, ATP6V1F, BLOC1S3, CTSO, ACAA1, C1QL3, BACC1, BOLA3-DT, CELSR1, ESPL1, ACAT1, ARHGEF39,
STMP1, ELMOD1, DAPK2, CDKN2B-AS1, ALAS1, CNPY4, CYB561D1, CXorf38, AANAT, C6orf141, ARHGEF2, ASB3, CNPY1, C20orf203, CREB3L4, CLXN, CCDC59, CFAP58, C8G, ADGRD2, COA1, CETN4P, APOBEC3B, CD83, CHEK1,
DPYSL3, CDK18, AZGP1P1, CT62, EPOR, ATP5MJ, CPZ, CTTNBP2, CKLF-CMTM1, CD160, ARHGEF17, PJVK, SGF29, COQ2, FAM162A, DEPTOR, BHLHE40, AQP3, CHLSN, ATM, BMP4, CTNND1, CREB3, CIB1, BNIP2,
ETV6, BRD4, CCDC63, CD300LG, AIG1, DCAF15, AKIP1, ADAMTSL4, CNKSR2, CLIC6, ANXA2P2, CNOT6L, DHODH, DHRS7, DNAJC25-GNG10, AKTIP, SPOUT1, AOC2, ACOT11, DPYSL5, ATP8A1, ELAVL4, BCL2L13, ARHGAP19, ARAP2,
ACBD3, DDX11, ABCB8, DCTN2, CCDC107, CPA1, DDIAS, EVC, CCDC127, AQR, A2ML1, TOP6BL, ARMH3, CEP120, APAF1, ALDH3B1, ARHGAP40, CXCL3, ADRA2C, CISD3, C14orf119, DDX41, ABCD1, BDNF-AS, C8orf58,
AFTPH, DLEU2, COQ10B, ABTB2, BANP, EMID1, EXOC8, EIF4EBP3, DCUN1D3, DSC2, EPB42, ANKLE1, CDKN2A-AS1, CA11, BMPER, EGFLAM, CASP8, DDX60, CDH22, ABCD4, CCNK, CCL8, BLOC1S2, NALF1, EXOSC6,
BLM, CHST11, DRC12, ABCC5, TEX55, AOX1, CPT2, CPSF3, COQ10A, ABR, ADAMTS14, AP1G2, DPY19L2P3, APBA3, AHCY, CHRNA1, AKR1B1, ALG5, EMP2, CALB1, DDX46, ANKRD2, EBF2, CYP26A1, EID2,
ARID5A, POPDC1, CDC26, CRABP2, FAM171A1, CRKL, ATP6V0C, ARHGAP20, EFCAB13, ASAH1, EGR1, CCDC149, ANKRD17, EPHA5, BIRC2, ADAMTS9, ANKRD44, DMKN, FAM156A, AP5M1, APOA5, CD6, CEBPB, ACBD7, AXDND1,
CYP1B1, FHIP2B, EDN1, CLDN1, CRYBB2P1, CADM2, CCDC140, CMIP, ACSF2, AKIRIN2, CD276, CPT1B, CAMLG, AKR1B15, ARG2, BLOC1S5-TXNDC5, EPHB1, AVPI1, COLEC12, CFAP97D1, EEF2, CHDH, FAM171A2, CHST7, ALG11,
CCDC85B, RETREG2, B3GALNT2, DUSP3, CALM2, C17orf75, ERICH6, CGB2, CYTH1, CACHD1, COXFA4L3, ADA, ATP5MG, DACT3, CASP2, CDH9, ANKRD18DP, BAZ2A, CNTROB, ACTL10, ANAPC2, ASGR1, ELOVL4, CXCL17, DDX20,
ESRP1, ATP10D, COPS5, ANKRD20A4P, CDK5, AP4E1, CENPS, CACNA1C, CDK13, EIF4ENIF1, LINC01621, APPL2, ADRB2, FAM161A, DES, ARHGDIA, C1QBP, CIROZ, DTWD1, DGAT2, DACT1, ANAPC1, MAIP1, CASC2, TMEM121B,
XTBD1, DOCK5, VSIR, CNST, ANK3, DSE, EFNB1, ANKRD20A3P, BRINP3, CCER1, C15orf40, CCDC124, MTRFR, CHSY1, ARMH1, CBY3, CRACR2A, FAHD2A, APC, ADGRB2, COL8A1, CMTM4, CENPA, ESPN, EDN2,
ANKK1, CHMP4A, ACTA2, ACTC1, COL19A1, CTDSPL2, BARX2, ADAR, EPN3, AGMAT, BGN, ANKRD20A5P, CCDC163, DCTN6, ADISSP, MACIR, CEACAM1, BRAT1, CYB5A, DNAAF1, ANKRD37, CMSS1, FAM167A, ATG3, ARHGEF16,
CNEP1R1, CDC14B, CELF3, CHCHD10, ACBD6, EIF4A1, CCT6A3P, ANKRD31, BEND3, CCPG1, BAK1, CCDC144CP, CCT3, CHRND, ADGRB3, DYNC1LI2, DDIT4, DEF8, C1orf115, ATF1, CXXC5, DRD3, DCDC1, CDC23, AGBL5,
BAIAP2L1, CIB2, DNAJC24, ADK, BCKDHB, MISO1, DCC, DAB1, CCDC33, B3GALT6, ERC1, ASAP2, DVL1, DYNC2H1, ELP6, DPF1, CDC14A, ALDH1B1, BAHD1, DEFB132, ANXA2R, ADRM1, CDKN2AIP, DNM1, CREB3L1,
ERICH5, EFNB2, ARSB, E2F2, CRBN, ELMO1, AAMP, ANGPT1, COL20A1, CEBPG, COL5A2, APOL2, CYREN, BNC2, ARHGAP26, HOATZ, ATN1, EHD3, ECE2, ATP6V1C1, ELL, DHRS4L1, ACTL9, ANG, ASAP1-IT1,
ACOT7, DCLK3, CSDE1, DCTN1, CDKN2C, AP1S2, ADAM11, ABHD18, ALAD, ATP1A1, EPHB3, BATF3, POLR1G, CLTA, CARD9, AP2A2, CEP104, AFP, AGAP2, BCAP31, APOB, ERMN, EPO, EFNA5, ELL2,
CAAP1, EXOSC2, CYP11A1, DLL1, COCH, CHD2, AGA, BCL7C, ENOX1, BBS4, EPHB2, ADAMTS16, APBB2, ACBD5, CAPN10, AARD, FADS2, RBIS, PCOTH, CCDC92, CCT2, C15orf61, CRK, C18orf54, DAZAP1,
CDK2AP1, CGB7, EHD2, ERC2, CTNNA2, SPINDOC, ABHD14A, CEMP1, CDYL2, AHCYL1, DGKA, CHD3, C12orf56, BORCS6, CENPV, CBX6, EXTL3, DYNLL2, BIRC3, CRTC3, COG6, DHRS11, CLEC11A, CXADR, ATMIN,
ARHGAP11B, CERK, CD63, CFAP69, ENOPH1, APH1B, CCDC87, CREB5, BIK, COL22A1, DDX6, ANKRD11, BCL11B, ADAM15, CRYZ, EFCAB12, CPNE4, CADPS2, CD8A, BCL2L11, DPF3, CERCAM, LINC03040, ARL2, CYTH3,
CASD1, ADGRG3, CKB, CSNK1G2, DDX42, ABHD6, CAPZA1, SNHG32, EOGT, ESRRA, BYSL, CD164, REX1BD, DMAC2, CNKSR1, ARHGAP19-SLIT1, ARID4A, CLSPN, ATP5ME, ADM, ARFGAP2, EPOP, CORO2B, ELF4, DET1,
MRNIP, CPE, CDK11B, EPB41L4B, CEBPE, CSNK1G1, CAGE1, BTBD17, AZIN1, ATPAF2, EIF2B2, CENPS-CORT, CCDC88B, DNAH7, COL1A2, DRAM1, CASKIN2, FADS1, ADAMTS9-AS2, ACY1, ADSS2, EPDR1, ANKRD46, ATP2A2, CDK20,
CSNK2A2, CMBL, C12orf57, CLDN6, ATL2, EIF5, CYB5D1, BTG3, C19orf25, CUTA, CCN1, CBX4, ALDH7A1, CPN2, CAMTA2, BDH2, CLIP3, CNPPD1, ODAD1, ARHGAP12, BCL6B, CSF3, CREG2, D2HGDH, CEP192,
CREB1, MTNAP1, ATXN1, AXIN1, FAHD1, DUSP9, ACYP1, COLCA1, ANKRD36, LINC02716, CYB5R4, EYA4, CHST12, B4GALT6, CCDC28B, IFT38, EPB41L4A-AS1, ZFTA, CFAP77, BACE1, CLU, DOCK1, AP3S1, AIF1L, AQP7,
BAG3, BDP1, AVIL, C6orf62, CEBPD, EIF4E, EIF5B, CKS1B, CCND1, CYTL1, ARMC6, DIRAS3, HYCC2, DUSP2, CHRNA3, ANKRD6, ABHD4, ADCY8, AQP6, CPS1-IT1, VCF2, FAM117A, C2orf42, COX6A1, DNAJC16,
BICDL1, EARS2, EAF1, ACKR3, MAB21L4, EGR4, ACTB, COL11A1, KNL1, B3GAT3, NALF2, ESR2, DLG3, CENPN, CCDC50, COPZ1, ATP5MC3, CLPB, CPNE7, CRLF3, CDC20, EEIG2, CREM, BUB3, ATP6V0D1,
C1orf52, DEPDC1, EXOSC1, ASAP1, CAB39L, DPH1, ELF3, BCL2, COL16A1, TEDC1, CFAP276, EIF2B5, DENND4B, PKD1L1-AS1, ABI1, CRISPLD1, ARV1, ERCC4, DGCR5, ELAVL3, ATP6V1G2, BIRC7, DEFB121, DAPK1, EXOSC3,
ABHD12, C20orf96, CLEC16A, CCDC93, CLIP4, ARRB1, DOCK9, AVPR1A, DPP3, BAZ1B, ERP27, ALG10B, EHBP1L1, ETV1, CWF19L2, DUSP23, CFAP410, DNAJC15, ACVR1C, CHRM1, CFAP90, CCNT2, CPSF4, CYP46A1, DGAT1,
EFHD1, AKR1C2, DNASE1, CBLL1, ESF1, ARL6IP6, ARMC12, UQCC4, APRT, DCAF5, ATXN7L3B, ALOX12P2, CBLC, CAV1, CRIP1, EFCAB11, CCDC171, ACAD11, ATRNL1, CHP1, IL40, EIF1B, DGKE, MOSMO, BTG2,
ACTR1A, CCDC69, ALKBH4, AJAP1, CCNL2, CBL, AGTPBP1, ADAM9, CCS, CHST15, COX18, ACSS2, DRG2, C16orf95, ARHGAP42, CALCOCO2, DCTD, AK3, CDK5RAP3, EVA1C, ANP32E, CFL1P1, ARF3, ODR4, BCAS4,
CFAP20, ZFTRAF1, ADAMTS4, C1R, ERLEC1, ELN, C1orf122, ASF1A, CDK11A, ADRA2B, CMPK2, DDAH1, RTL10, C9orf163, DUSP7, ANXA7, AHSG, CAMK4, CYP3A7, ATP6V1D, CDC27, ABHD3, ARHGAP21, CFD, DARS2,
DGKD, ESYT2, ADRA1B, CCNJ, CTCFL, COQ5, ALLC, COL27A1, ALKBH1, CDK10, BTC, ACHE, ABCB9, CA14, COL6A2, CLIC4, AMMECR1L, CLEC14A, ADNP, EZH1, ADAM12, CEACAM8, CUX2, C9orf72, ERCC5,
C1D, ECSIT, TRMO, BMPR2, CDC42EP1, EPAS1, EML3, CHKB, CKAP4, ADSL, AP3M2, C7orf57, ADM5, APOBEC1, CHMP4C, CORIN, BBS5, FAM120A, CXCL5, ARL3, AMDHD1, CCDC74A, EFR3B, ANO8, CDC40,
CFAP73, VPS35L, FAM107A, ALDH3A2, CARM1, ERBIN, DIAPH1, CCDC180, EIF4H, CEACAM5, CCDC142, ACYP2, DEDD2, CBR4, CA2, CDKN3, COMMD7, CIZ1, EXPH5, DHRS4-AS1, CYP27B1, DNAH11, ADAMTS20, CREBRF, CCNP,
DGCR6, ATP7B, CCDC9B, DDX5, CUX1, CCNB2, CRY1, EI24, CHRAC1, F2RL1, CPNE1, ERP29, DUSP12, ECI1, CORO2A, CD82, DNAJC22, BMPR1B, CNOT11, ADAMTS15, ARTN, CAPNS1, BACH2, EIF2D, DKKL1,
EPHA4, EDEM2, CLUL1, DOCK3, ARSA, CES3, TSPOAP1, HDHD5, BCS1L, EMX2OS, CTU1, ANKIB1, AKAP8L, CATSPERD, FAM133B, B3GLCT, ALDH9A1, BAX, BDNF, ALDH4A1, E2F5, DIAPH2, EPHA2, C6orf120, C1QL4,
BATF2, ARMCX5-GPRASP2, ADAM19, DENND2C, ERAL1, ODAD3, CCP110, ENG, DEMA1, EBF1, DYNLL1, DKK1, DHRS13, ENPP1, ACOT2, CHST2, DIRAS2, DENR, CST9, CNTNAP2, CTDP1, BRPF1, C1QL1, BLOC1S5, C21orf58,
DEPDC1B, PRXL2C, DUSP10, CCDC175, ALDH5A1, CDIPT, EEA1, CAND1, INTS6L, DNPEP, CTBP2, COL9A2, CHCT1, CDX1, ATP5MC1, CTDNEP1, DSN1, CCDC38, C1QC, COL6A4P1, ARIH1, COMTD1, DROSHA, ARAP1, CCL1,
ALG3, FMC1, ANO6, CEP126, CRIM1, CCDC144BP, BRD8, ADPGK, CYB5R1, ABT1, CCDC42, BTBD1, DEF6, AASS, BTBD10, AR, DIRAS1, C1orf174, ALPK3, CLDN23, CAPN11, FA2H, BICD2, DUT, ATL1,
DRC8, CASP7, EOMES, ATP8B2, CDKN2A, CHAC2, ATXN2L, CARD8, CLCNKB, C14orf132, ATP9A, CD2BP2, CHSY3, CNNM3

Gene set: CTCF_astrocyte of the spinal cord_hg19_1
